Gene list: Deep Thrombophlebitis
Species: Homo sapiens
Database: Harmonizome dataset DisGeNET Gene-Disease Associations
Link: https://www.disgenet.org/browser/0/1/0/C0151950
Set type: disease
Association: gene-disease associations curated from genetic association studies
Measurement: genetic association by data aggregation from genome-wide association and other genetic association studies

Genes (16):
ACSF2, ADAMTS13, CCL2, CRP, F5, FERMT3, IL6, ITGAM, LEP, LIPG, PROC, PROS1, SERPINE1, TFPI, TLR9, TSPAN33
